Organism: Homo sapiens
Source: Harmonizome dataset HuGE Navigator Gene-Phenotype Associations
Set type: phenotype
Association: gene-phenotype associations by automated GWAS curation
Measurement: genetic association by text-mining

Genes (35):
- ABCA1 (ATP binding cassette subfamily A member 1)
- ACE (angiotensin I converting enzyme)
- AGTR1 (angiotensin II receptor type 1)
- ALPP (alkaline phosphatase, placental)
- ANGPT2 (angiopoietin 2)
- ANXA5 (annexin A5)
- APOB (apolipoprotein B)
- APOC3 (apolipoprotein C3)
- APOE (apolipoprotein E)
- BRCA2 (BRCA2 DNA repair associated)
- CETP (cholesteryl ester transfer protein)
- F13A1 (coagulation factor XIII A chain)
- F2 (coagulation factor II, thrombin)
- F5 (coagulation factor V)
- FGB (fibrinogen beta chain)
- HFE (homeostatic iron regulator)
- IL10 (interleukin 10)
- IL1A (interleukin 1 alpha)
- IL1B (interleukin 1 beta)
- IL1RN (interleukin 1 receptor antagonist)
- IL6 (interleukin 6)
- ITGA3 (integrin subunit alpha 3)
- ITGB3 (integrin subunit beta 3)
- JAK2 (Janus kinase 2)
- KCNH2 (potassium voltage-gated channel subfamily H member 2)
- KCNQ1 (potassium voltage-gated channel subfamily Q member 1)
- LCAT (lecithin-cholesterol acyltransferase)
- MTHFR (methylenetetrahydrofolate reductase)
- NOS3 (nitric oxide synthase 3)
- PROCR (protein C receptor)
- SCN5A (sodium voltage-gated channel alpha subunit 5)
- SERPINA1 (serpin family A member 1)
- SERPINE1 (serpin family E member 1)
- SLC6A4 (solute carrier family 6 member 4)
- THBD (thrombomodulin)

Set: Fetal Death
